Disease: Charcot-Marie-Tooth disease recessive intermediate A
Species: Rattus norvegicus
Database: Rat Genome Database disease ontology annotations
Description: A Charcot-Marie-Tooth disease intermediate type that has material basis in homozygous mutation in the GDAP1 gene on chromosome 8q21.
Identifier: DOID:0110201
Synonyms: autosomal recessive intermediate Charcot-Marie-Tooth disease type A; Charcot-Marie-Tooth neuropathy, recessive intermediate A; CMTRIA; RI-CMTA
Parent terms: is a Charcot-Marie-Tooth disease intermediate type; is a autosomal recessive disease
Evidence codes: ISO sequence orthology

Genes annotated directly (4):
- Col5a1 (collagen type V alpha 1 chain): ISO from ClinVar PMID:25326637
- Bicd2 (BICD cargo adaptor 2): ISO from ClinVar PMID:21208200
- Gdap1 (ganglioside-induced differentiation-associated-protein 1): ISO from CTD; ISO from OMIM; ISO from ClinVar PMID:11743579
- Acox1 (acyl-CoA oxidase 1): ISO from ClinVar PMID:25326637
